GO term: regulation of extracellular matrix disassembly
Species: Bos taurus
Database: Gene Ontology annotations
Description: Any process that modulates the rate, frequency or extent of extracellular matrix disassembly. Extracellular matrix disassembly is a process that results in the breakdown of the extracellular matrix.
Identifier: GO:0010715
Synonyms: regulation of extracellular matrix breakdown; regulation of extracellular matrix degradation
Parent terms: is a regulation of extracellular matrix organization
Regulates: regulates extracellular matrix disassembly
Child terms with annotated genes: negative regulation of extracellular matrix disassembly (4); positive regulation of extracellular matrix disassembly (5)
Aspect: biological process
Evidence codes: IEA electronic annotation

Genes annotated directly (3):
- FGFR4 (fibroblast growth factor receptor 4): involved in, IEA
- DDR1 (discoidin domain receptor tyrosine kinase 1): involved in, IEA
- DDR2 (discoidin domain receptor tyrosine kinase 2): involved in, IEA

Further genes annotated to more specific terms (8):
DPP4 FAP GDPD2 IL6 MELTF PLAU PLAUR RECK
